# sensory perception of bitter taste

Organism: Homo sapiens
Source: Harmonizome dataset GO Biological Process Annotations 2023
Set type: biological process
Association: gene-biological process associations from curated gene annotations
Measurement: association by literature curation

The series of events required to receive a bitter taste stimulus, convert it to a molecular signal, and recognize and characterize the signal. This is a neurological process. (Gene Ontology, GO_0050913)

Genes (43):
AZGP1, CA6, CALHM1, CST1, CST2, CST4, GNAT2, GNAT3, LPO, PIGR, PIP, RTP1, RTP2, RTP3, RTP4, RTP5, TAS2R1, TAS2R10, TAS2R13, TAS2R14, TAS2R16, TAS2R19, TAS2R20, TAS2R3, TAS2R30,
TAS2R31, TAS2R33, TAS2R36, TAS2R38, TAS2R39, TAS2R4, TAS2R40, TAS2R41, TAS2R42, TAS2R43, TAS2R45, TAS2R46, TAS2R5, TAS2R50, TAS2R60, TAS2R7, TAS2R8, TAS2R9

Link: http://amigo.geneontology.org/amigo/term/GO_0050913
